Phenotype: increased lactate dehydrogenase level
Species: Mus musculus
Database: Mouse Genome Informatics, Mammalian Phenotype annotations of single-gene genotypes
Description: elevated level of the tetrameric enzyme that, along with the coenzyme NAD+, catalyzes the interconversion of lactate and pyruvate
Identifier: MP:0002944
Synonyms: elevated lactate dehydrogenase level; elevated LDH level; increased LDH level
Parent terms: is a abnormal lactate dehydrogenase level; is a increased enzyme/coenzyme level
Child terms with annotated genes: increased circulating lactate dehydrogenase level (29)

Genes whose perturbation gives this phenotype (7):
- Exph5 (exophilin 5): Exph5<tm1Tiz>/Exph5<tm1Tiz> PMID:32240120
- Slc1a1 (solute carrier family 1 (neuronal/epithelial high affinity glutamate transporter, system Xag), member 1): Slc1a1<tm1Wst>/Slc1a1<tm1Wst> PMID:17607354
- Nfe2l2 (nuclear factor, erythroid derived 2, like 2): Nfe2l2<tm1Ywk>/Nfe2l2<tm1Ywk> PMID:15210949
- Pfkm (phosphofructokinase, muscle): Pfkm<tm1Fbos>/Pfkm<tm1Fbos> PMID:19696889
- Slc1a3 (solute carrier family 1 (glial high affinity glutamate transporter), member 3): Slc1a3<tm1Kta>/Slc1a3<tm1Kta> PMID:17607354
- Epc1 (enhancer of polycomb homolog 1): Epc1<tm1a(EUCOMM)Wtsi>/Epc1<+>
- Elk4 (ETS transcription factor ELK4): Elk4<tm1a(EUCOMM)Wtsi>/Elk4<tm1a(EUCOMM)Wtsi>

Further genes annotated to more specific terms (28):
Rnf168, Cul9, Tyk2, Stx11, Lrig3, Tomm6, Rab27a, Unc93b1, Prdx1, Gprc5c, Prss12, Lyz2, Cirbil, Bbs4, Prf1, Slc5a10, Asah1, Uaca, Immt, Zscan10, Bcr, Pilra, Ube3c, Tysnd1, Hyal2,
Qsox1, Wdr45, Dhtkd1
